Gene list: HS3ST5
Species: Homo sapiens
Database: Harmonizome dataset Pathway Commons Protein-Protein Interactions
Description: heparan sulfate (glucosamine) 3-O-sulfotransferase 5. HS3ST5 belongs to a group of heparan sulfate 3-O-sulfotransferases (EC 2.8.2.23) that transfer sulfate from 3-prime-phosphoadenosine 5-prime phosphosulfate (PAPS) to heparan sulfate and heparin (Mochizuki et al., 2003 [PubMed 12740361]).[supplied by OMIM, Mar 2008] (NCBI Entrez Gene Database, 222537)
Link: http://www.ncbi.nlm.nih.gov/gene/222537
Set type: interacting protein
Association: protein-protein associations from low-throughput or high-throughput protein-protein interaction data
Measurement: association by data aggregation

Genes (12):
- HSPG2 (heparan sulfate proteoglycan 2)
- SDC4 (syndecan 4)
- AGRN (agrin)
- GPC1 (glypican 1)
- SDC1 (syndecan 1)
- GPC6 (glypican 6)
- GPC5 (glypican 5)
- GPC3 (glypican 3)
- GPC2 (glypican 2)
- GPC4 (glypican 4)
- SDC2 (syndecan 2)
- SDC3 (syndecan 3)
